hsa-miR-509-3p
Homo sapiens, Harmonizome dataset TargetScan Predicted Nonconserved microRNA Targets

Link: http://www.targetscan.org/cgi-bin/targetscan/vert_70/targetscan.cgi?mirg=hsa-miR-509-3p
Set type: microRNA
Association: target gene-microRNA associations predicted using nonconserved miRNA seed sequences
Measurement: association by computational motif search

Genes (182):
KCNJ3, CEACAM7, JADE1, ANKRD23, CACNB4, ERLIN2, RNF180, FYN, NETO2, ELF3, TMPRSS11E, DMRT3, RSPH3, ZCCHC10, PELO, CTSC, PJA1, NTM, ZNF345, CDK17, BRWD1, FCAR, UNC13B, COCH, SLC46A1,
APOD, TUBB2B, APOBEC2, TRPA1, PATL1, DDAH1, SHROOM3, BTN3A1, B4GALNT2, MDH1B, NRN1, WASHC1, CLDN12, LAMA5, PPP2R5C, TPMT, PLEKHM3, ENO4, CACNA2D4, CLEC2B, DST, SYS1, ANKH, MAP3K8, PSMB1,
FOXF1, EHD3, HABP4, KIAA1328, BDH2, ABCB10, PTPN22, MIR646HG, SPTBN1, LOC100132146, ZIC3, ZCCHC13, YAP1, SLC35A2, SFPQ, SMCO1, METTL9, MMGT1, SORD, BEND6, BBOF1, POLR3H, ADRA1A, MIEF1, LONP2,
C17orf100, CALB1, BRDT, FCRL5, RPS24, MBOAT2, TYRP1, COG5, INTS10, MARVELD3, LCORL, ZNF561-AS1, HHLA1, IL13RA1, GPR158, PCDHB13, ENPP2, RHOBTB3, MACF1, CLXN, CGNL1, ANGPTL8, PLOD1, ST8SIA1, AHCYL1,
ANO5, KCNJ1, NTRK3, MCM8, CTHRC1, C16orf95, ATP11A, FAM218A, STBD1, RHOBTB1, OSCAR, CHCHD6, ATG7, HERC4, PSME3IP1, HCN1, ELAVL1, RAVER1, PDCD6IP, FEM1A, SVOP, H1-0, SLC37A2, NXPH1, IDO2,
TRMT2B, SEMA5A, CD164, CFTR, PTPRF, UBXN2B, IGF2BP2, MCFD2, PEG3, C12orf43, EIF3A, SCG3, ZNF485, STAC, GGN, ASH2L, HEMK2, MMD2, TVP23B, TVP23C, HS3ST3A1, DRAM2, ZNF117, ARHGAP29, VSIG1,
CES3, FGD6, AP5Z1, RBMY1B, DENND2C, MFAP5, SERPINB9, UBR7, RBMY1A1, EPCAM, RBMY1E, ARPC5, RBMY1F, RBMY1D, WDR5B, PISD, RBMY1J, GPHA2, OXGR1, ADH1B, C10orf67, TBC1D14, HMBS, DRC8, CLIP1,
ELK4, TSPAN10, IL23R, GARRE1, TESMIN, TCEAL9, EFR3B
